Organism: Homo sapiens
Source: ChEA3 tissue library, lung
Content: genes co-expressed with the factor in samples of this tissue

Co-expressed genes (300):
RP4-809F18.1, RP11-210L7.1, RP11-535I24.2, BRINP1, OPCML, ESR1, RP3-363L9.1, TINAG, RPS6P12, CDCA4P1, ITPRID1, AC002075.3, ZDHHC21, RP11-407A16.1, CYP27B1, RP11-206P5.2, FAM197Y9, XPR1, RPL6P21, KYNUP3, RP5-964H19.2, KLF8P1, GOLGA2P6, DUTP4, OR4K5,
SLC25A5P9, IRGC, IGKV3OR22-2, DMRTB1, AC110754.3, CBX1P5, RP11-51E20.1, MEP1AP4, CST8, AC115115.4, RP11-558F24.2, RP11-959F10.5, REXO1L6P, RP1-131F15.2, LMX1A, TECTB, BOD1L2, ACTG1P16, SLC29A4P1, RPL29P2, EPO, GOLGA8S, MTND5P28, ZNF705D, AC140725.8,
RPS6P21, AC006987.6, RP11-527L4.9, SERPINE3, LCE1B, RPL23AP22, CENPUP2, POU5F1P5, GRID2, CH507-42P11.1, STK32A, PAX2, AF165138.7, ST8SIA4, AC092638.2, GAN, RBMY2FP, IPO8P1, CHRNA4, RP11-317B3.2, RP11-638L3.4, CRB1, GJA1P1, ERLIN2, ATP10B,
FAM181B, ANO5, CACNG3, NRBF2P4, AC013470.8, RP11-766F14.2, BMP2KL, AICDA, KLF15, RP11-138C24.2, TRMT9B, HS3ST5, PRR9, RP11-183E9.2, TRPM8, AC002310.17, SRRM3, OR8B5P, GRIA4, AC007040.11, ADCYAP1R1, IBA57, ADAM20P1, KCNQ3, ARK2C,
SPRR2E, GDF7, RP5-928E24.4, MKRN5P, TUBB4BP6, RP11-329N22.2, FAM110D, CTC-431G16.3, CICP27, YBX1P7, ZNF285, ASTN1, CFHR3, UBE3D, LCNL1, SLC9C1, ANKRD20A7P, GAD2, ADPRHL1, ZBTB18, LRRC63, RP13-213K19.1, FCRL2, RIPPLY3, LMOD2,
NOVA1, TLCD2, ABHD17AP6, AC004019.10, PCBD2, TBR1, MOBP, SCLY, MAS1, ASGR1, ENTPD8, POM121L9P, STS, IFNL3P1, AC024067.1, OR7E148P, RASA4B, GARNL3, LMO3, PGAM1P11, ZSCAN31, PPIAL4G, CORIN, NTNG2, KCNK10,
SYT12, STAR, ALG14, SHC1P2, CYP3A4, ZNF492, NPFFR1, ADRB1, UCN3, HS3ST3B1, GABRA4, ZNF688, SPMIP5, SSX5, PROSER3, NUTM2G, AC002429.5, AKR1C8, ADAMTS18, LAMB4, ABCC13, ZNF284, SLITRK2, NCAM2, MAFA,
PSD4, SLC5A5, CFAP251, ZNF19, FOXB1, CYP4A11, SPINK13, SLC25A16, CACNA1E, CTD-2062F14.2, RP11-777B9.5, ERBB4, TMEM41A, RP11-350E12.5, GPT, FAM135B, ATP8A2, SYCP3, SYT2, RP11-5A19.5, RBBP8P1, RP1-296G17.3, ZSWIM5, RPS26P47, RNASE10,
NPB, CELF5, TMPRSS11B, KB-1980E6.2, SLITRK3, HOXD1, MIR9-1HG, RP11-350G24.2, SCN1A, STRN3, TCEANC2, ZIC1, PAK5, ACKR2, RP11-541H12.1, PPIAP19, ANK3, TCEANC, PLA2G3, ANKRD34A, SHISA9, AKAP6, RPS2P45, RUNDC3B, OSTM1,
OPRK1, FOXI2, RP11-123C21.2, AC074141.3, KCTD16, CRX, KDM3B, DLG2, MRTFB, RP11-12A20.7, RP11-722G7.1, ZNF484, TMEM150C, ALOX15P2, CDK4P1, LGI1, WSCD2, FAM120C, CDKL2, SUMO2P17, GSTO2, SALL4, MSX1, CPN2, AFMID,
RP11-526D8.7, UBTFL11, BCRP2, CDHR2, AFF2, SAMD13, PHKBP2, RPL37AP1, RP11-795J1.2, ZNF385B, NOS1AP, RND2, CDH4, LILRA5, JAKMIP2, ZNF736P12Y, POU3F2, FUT2, PCK1, SLC6A20, DNAJB5P1, EXOSC6, RPL13AP17, RPLP0P2, NAALADL2,
SLC16A10, RPH3A, HNF1B, EFCAB3, RP11-628J14.1, FIS1, RP11-114M1.3, ARHGEF9, AQR, SYTL5, ATP2B2, GPR63, MEIOC, AP1S3, ABC7-42418200C9.1, CNGB1, AMMECR1LP1, FRMPD3, AC112229.6, ARIH1, ALPK1, LRRC55, TAF8, SLC25A48, PLA2G4A

Transcription factor: LHX9 (LIM homeobox 9)
